Organism: Homo sapiens
Source: Rat Genome Database disease ontology annotations
Evidence codes: EXP inferred from experiment; HEP high-throughput expression pattern; IAGP association of genotype and phenotype; IDA direct assay; IEP expression pattern; IMP mutant phenotype; ISO sequence orthology

Genes annotated directly (97):
- LEP (leptin): IEP PMID:11336170
- CD163 (CD163 molecule): exacerbates, IEP PMID:26554542
- GGT1 (gamma-glutamyltransferase 1): severity, IEP PMID:10934805
- SLC11A1 (solute carrier family 11 member 1): disease progression, IAGP PMID:14960532
- HP (haptoglobin): EXP from CTD PMID:16597321
- IL27 (interleukin 27): ameliorates, IAGP PMID:27221901
- KLRC1 (killer cell lectin like receptor C1): IEP PMID:16322112 | treatment, IEP PMID:20550548; IEP PMID:31218578
- PPARA (peroxisome proliferator activated receptor alpha): IEP PMID:15685545
- VDR (vitamin D receptor): treatment, IAGP PMID:27263300
- GPT (glutamic--pyruvic transaminase): IEP PMID:22922605
- CYP2D6 (cytochrome P450 family 2 subfamily D member 6 (gene/pseudogene)): IDA PMID:10435724
- TLR4 (toll like receptor 4): IEP PMID:26095186 | susceptibility, IAGP PMID:26095186
- KIR2DL2 (killer cell immunoglobulin like receptor, two Ig domains and long cytoplasmic tail 2): severity, IAGP PMID:29446443
- CD274 (CD274 molecule): IEP PMID:18086898
- IFNL1 (interferon lambda 1): IEP PMID:23071503 | ameliorates, IEP PMID:21145813; IEP PMID:30926417
- AICDA (activation induced cytidine deaminase): IEP PMID:20189883; IEP PMID:26219420 | disease progression, IEP PMID:26946048
- CCL2 (C-C motif chemokine ligand 2): IEP PMID:24429361
- KRT18 (keratin 18): disease progression, IEP PMID:22404726; IEP PMID:23820504; IEP PMID:30839434 | severity, IEP PMID:19333204
- ABCB1 (ATP binding cassette subfamily B member 1): susceptibility, IAGP PMID:26922556 | treatment, IAGP PMID:29155127
- MIR122 (microRNA 122): IEP PMID:24895202
- HLA-DRB1 (major histocompatibility complex, class II, DR beta 1): IAGP PMID:18925312 | disease progression, IAGP PMID:17489060
- LGALS3 (galectin 3): IEP PMID:20189883
- IL10 (interleukin 10): IAGP PMID:29247709; IEP PMID:26095186 | susceptibility, IAGP PMID:26095186 | treatment, IEP PMID:25708446
- GSTT1 (glutathione S-transferase theta 1): IAGP PMID:17397002
- NCR1 (natural cytotoxicity triggering receptor 1): IEP PMID:20550548; IEP PMID:23813131 | disease progression, IEP PMID:21168454; IEP PMID:25148254 | treatment, IEP PMID:16322112; IEP PMID:21695691; IEP PMID:31218578
- PRDX5 (peroxiredoxin 5): HEP PMID:32103340
- FOXP3 (forkhead box P3): IEP PMID:18673437
- CLEC4M (C-type lectin domain family 4 member M): disease progression, IAGP PMID:24283933
- HLA-DPB1 (major histocompatibility complex, class II, DP beta 1): IEP PMID:28332201 | ameliorates, IAGP PMID:27601657
- CCL4L2 (C-C motif chemokine ligand 4 like 2): treatment, HEP PMID:26147061
- KLRK1 (killer cell lectin like receptor K1): disease progression, IEP PMID:21168454; IEP PMID:25148254 | treatment, IEP PMID:25965701
- MIR223 (microRNA 223): treatment, IEP PMID:28864162
- AURKA (aurora kinase A): IEP PMID:20189883
- LEPR (leptin receptor): IEP PMID:17060687
- CCL5 (C-C motif chemokine ligand 5): IEP PMID:15770052 | disease progression, IAGP PMID:29703961 | severity, IAGP PMID:12557141 | treatment, IAGP PMID:15368437
- SLC6A4 (solute carrier family 6 member 4): susceptibility, IAGP PMID:26609890
- CCR5 (C-C motif chemokine receptor 5): disease progression, IAGP PMID:12055576 | treatment, IAGP PMID:12873822
- NCR3 (natural cytotoxicity triggering receptor 3): IEP PMID:20550548; IEP PMID:23813131 | disease progression, IEP PMID:21168454 | treatment, IEP PMID:16322112; IEP PMID:21695691
- CYP27B1 (cytochrome P450 family 27 subfamily B member 1): severity, IAGP PMID:21145801
- IL12B (interleukin 12B): severity, IAGP PMID:15871664
- CTLA4 (cytotoxic T-lymphocyte associated protein 4): treatment, IAGP PMID:12696006
- SPP1 (secreted phosphoprotein 1): treatment, IAGP PMID:15868370
- MX1 (MX dynamin like GTPase 1): exacerbates, IAGP PMID:29271328 | treatment, IAGP PMID:25239021
- PLAU (plasminogen activator, urokinase): IDA PMID:19628656
- IL17D (interleukin 17D): severity, HEP PMID:27875997
- TNF (tumor necrosis factor): IEP PMID:9047083 | severity, IEP PMID:9440625 | treatment, IEP PMID:25708446
- GSTM1 (glutathione S-transferase mu 1): IAGP PMID:17397002
- IL2 (interleukin 2): treatment, IEP PMID:12673448
- IGF2 (insulin like growth factor 2): severity, IAGP PMID:16750516
- KIR3DS1 (killer cell immunoglobulin like receptor, three Ig domains and short cytoplasmic tail 1): susceptibility, IAGP PMID:25700262; IAGP PMID:28225833
- CXCL10 (C-X-C motif chemokine ligand 10): IEP PMID:31127759
- CXCL8 (C-X-C motif chemokine ligand 8): treatment, IEP PMID:21554996
- IFNL3 (interferon lambda 3): disease progression, IAGP PMID:21615377; IAGP PMID:24355007; IAGP PMID:24376784; 4 more | susceptibility, IAGP PMID:24646752 | treatment, IAGP PMID:23730840; IAGP PMID:25283962; IAGP PMID:27027531; 1 more
- CD209 (CD209 molecule): IAGP PMID:27348632
- NFKB1 (nuclear factor kappa B subunit 1): disease progression, IAGP PMID:26827631
- MBL2 (mannose binding lectin 2): treatment, IAGP PMID:18336595; IAGP PMID:25956563
- PRF1 (perforin 1): disease progression, IEP PMID:25148254
- ABCA1 (ATP binding cassette subfamily A member 1): severity, IAGP PMID:28164591
- XRCC1 (X-ray repair cross complementing 1): susceptibility, IAGP PMID:29935355
- IFNL4 (interferon lambda 4 (gene/pseudogene)): disease progression, IAGP PMID:21615377; IAGP PMID:24072198; IAGP PMID:24355007; 9 more | severity, IAGP PMID:25419220 | susceptibility, IAGP PMID:24646752; IAGP PMID:26109044 | treatment, IAGP PMID:24362944; IAGP PMID:25283962; IAGP PMID:25548683; 4 more
- IL32 (interleukin 32): disease progression, IEP PMID:21381070 | treatment, HEP PMID:25100847
- ZC3H12A (zinc finger CCCH-type containing 12A): HEP PMID:21739451 | severity, IEP PMID:25225661
- ADIPOQ (adiponectin, C1Q and collagen domain containing): IEP PMID:26293833
- CCND1 (cyclin D1): IEP PMID:20189883
- CD226 (CD226 molecule): treatment, IEP PMID:21695691
- TNFRSF1A (TNF receptor superfamily member 1A): treatment, IEP PMID:21152182
- ABCB11 (ATP binding cassette subfamily B member 11): disease progression, IAGP PMID:22681771 | susceptibility, IAGP PMID:29755014 | treatment, IAGP PMID:29091211
- IL4 (interleukin 4): IEP PMID:23591975 | treatment, IAGP PMID:22594992; IEP PMID:25708446
- IL21 (interleukin 21): ameliorates, IEP PMID:24170093
- MIR107 (microRNA 107): IEP PMID:24429361
- IL6 (interleukin 6): treatment, IAGP PMID:27812403
- APOE (apolipoprotein E): severity, IAGP PMID:12143056
- IDO1 (indoleamine 2,3-dioxygenase 1): IEP PMID:25605587
- USP18 (ubiquitin specific peptidase 18): treatment, IEP PMID:28036111
- CPT1A (carnitine palmitoyltransferase 1A): IEP PMID:15685545
- CCND2 (cyclin D2): IEP PMID:20189883
- ISG15 (ISG15 ubiquitin like modifier): treatment, IEP PMID:28036111
- ADAR (adenosine deaminase RNA specific): disease progression, IAGP PMID:29906476 | treatment, IAGP PMID:17979507; IAGP PMID:19434718
- IFNA2 (interferon alpha 2): EXP from CTD PMID:11454181 | treatment, IDA PMID:17881538; IDA PMID:19152412; IDA PMID:21272456; 4 more
- CLDN1 (claudin 1): IEP PMID:21412800 | susceptibility, IAGP PMID:19674288
- IL18 (interleukin 18): disease progression, IEP PMID:19740312 | treatment, IAGP PMID:25198668
- HLA-DQA1 (major histocompatibility complex, class II, DQ alpha 1): IAGP PMID:9537846 | susceptibility, IAGP PMID:8938158
- GPT2 (glutamic--pyruvic transaminase 2): IEP PMID:22922605
- ANG (angiogenin): IEP PMID:21848603
- SMAD4 (SMAD family member 4): IEP PMID:29924446
- TLR9 (toll like receptor 9): IEP PMID:23026026 | severity, IEP PMID:19513613
- KIR3DL1 (killer cell immunoglobulin like receptor, three Ig domains and long cytoplasmic tail 1): severity, IEP PMID:19470388; IEP PMID:27239111
- ITGB6 (integrin subunit beta 6): EXP from CTD PMID:18221819
- HLA-DQB1 (major histocompatibility complex, class II, DQ beta 1): disease progression, IAGP PMID:17489060
- MIR146A (microRNA 146a): IEP PMID:27147737; ISO PMID:25877355
- STAT3 (signal transducer and activator of transcription 3): severity, IEP PMID:17318196
- ACE (angiotensin I converting enzyme): IEP PMID:29641775 | treatment, IMP PMID:17106926; ISO PMID:27147779
- KRT8 (keratin 8): IEP PMID:15368451
- HLA-DPA1 (major histocompatibility complex, class II, DP alpha 1): disease progression, IAGP PMID:24897020
- CRP (C-reactive protein): IDA PMID:22333691
- MIR155 (microRNA 155): IEP PMID:29575671; IEP PMID:30852102
- TLR3 (toll like receptor 3): disease progression, IAGP PMID:23220997; IAGP PMID:29860675 | severity, IEP PMID:28480979 | susceptibility, IAGP PMID:30321082 | treatment, IAGP PMID:23240626; IEP PMID:19674283

Shown not to apply (3):
- ADAR : no association, IAGP PMID:26911666
- IL10 : no association, IAGP PMID:29247709
- VDR : no association, IAGP PMID:26725771

Disease: Chronic Hepatitis C
INFLAMMATION of the LIVER in humans that is caused by HEPATITIS C VIRUS lasting six months or more. Chronic hepatitis C can lead to LIVER CIRRHOSIS.
Identifier: DOID:9004017
Parent terms: is a hepatitis C; is a Chronic Hepatitis
